microRNA set: cysteine-type endopeptidase activity (GO:0004197)
Species: Homo sapiens
Database: miEAA, GO Annotations indirect mature

microRNAs (759):
hsa-miR-889-3p hsa-miR-6080 hsa-miR-892a hsa-miR-6515-3p hsa-miR-142-5p hsa-miR-2113 hsa-miR-3978 hsa-miR-5682 hsa-miR-605-3p hsa-miR-3666 hsa-miR-4653-5p hsa-miR-17-5p hsa-miR-8080 hsa-miR-4516 hsa-miR-6895-3p hsa-miR-548e-5p hsa-miR-6771-5p hsa-miR-140-3p hsa-miR-651-3p hsa-miR-3122 hsa-miR-16-1-3p hsa-miR-4259 hsa-miR-6849-5p hsa-miR-411-5p hsa-miR-4794
hsa-miR-4768-3p hsa-miR-301a-5p hsa-miR-302a-5p hsa-miR-3609 hsa-miR-6501-3p hsa-miR-6803-5p hsa-miR-519b-3p hsa-miR-6876-5p hsa-miR-370-3p hsa-miR-542-3p hsa-miR-378a-5p hsa-miR-130b-5p hsa-let-7i-5p hsa-miR-10b-5p hsa-miR-6751-3p hsa-miR-939-5p hsa-miR-19a-5p hsa-miR-503-5p hsa-miR-4722-5p hsa-miR-4777-3p hsa-miR-202-3p hsa-miR-615-3p hsa-miR-1185-1-3p hsa-miR-607 hsa-miR-32-3p
hsa-miR-4294 hsa-miR-875-5p hsa-miR-3672 hsa-miR-3689d hsa-miR-6831-5p hsa-miR-548c-3p hsa-miR-520d-3p hsa-miR-146b-5p hsa-miR-6124 hsa-miR-652-3p hsa-miR-6832-5p hsa-miR-4487 hsa-miR-20a-3p hsa-miR-1185-5p hsa-miR-3975 hsa-miR-8066 hsa-miR-15a-3p hsa-miR-122b-5p hsa-miR-3714 hsa-miR-525-5p hsa-miR-25-3p hsa-miR-935 hsa-miR-6732-3p hsa-miR-29c-3p hsa-miR-8089
hsa-miR-8057 hsa-miR-5581-3p hsa-miR-19b-1-5p hsa-miR-4651 hsa-miR-324-5p hsa-miR-23a-5p hsa-miR-4709-3p hsa-miR-1185-2-3p hsa-miR-3154 hsa-miR-5699-3p hsa-miR-4638-5p hsa-miR-548aj-5p hsa-miR-6885-5p hsa-miR-146a-5p hsa-miR-134-5p hsa-miR-6771-3p hsa-miR-6838-5p hsa-miR-4804-3p hsa-miR-329-5p hsa-miR-4708-5p hsa-miR-367-3p hsa-miR-6731-3p hsa-miR-204-5p hsa-miR-4539 hsa-miR-548ao-5p
hsa-miR-377-5p hsa-miR-484 hsa-miR-6511a-5p hsa-miR-105-5p hsa-miR-296-3p hsa-miR-1271-5p hsa-miR-4782-3p hsa-miR-8082 hsa-miR-4650-3p hsa-miR-4753-5p hsa-miR-296-5p hsa-miR-216b-5p hsa-miR-302b-3p hsa-miR-6076 hsa-miR-4778-3p hsa-miR-4534 hsa-miR-6780b-5p hsa-miR-302a-3p hsa-miR-6515-5p hsa-miR-6894-3p hsa-miR-23a-3p hsa-miR-520c-3p hsa-miR-125a-5p hsa-miR-3925-5p hsa-miR-548s
hsa-miR-592 hsa-miR-3940-5p hsa-miR-744-5p hsa-miR-132-3p hsa-miR-19b-3p hsa-miR-6858-3p hsa-miR-330-5p hsa-miR-665 hsa-miR-4284 hsa-miR-210-3p hsa-miR-4796-3p hsa-miR-3151-3p hsa-miR-1910-3p hsa-miR-6825-5p hsa-miR-215-5p hsa-miR-944 hsa-miR-6809-3p hsa-miR-6763-5p hsa-miR-1343-3p hsa-miR-29b-3p hsa-miR-1179 hsa-miR-7162-3p hsa-miR-6788-5p hsa-miR-520b-3p hsa-miR-383-3p
hsa-miR-513b-5p hsa-miR-1294 hsa-miR-548x-5p hsa-miR-146a-3p hsa-miR-6768-3p hsa-miR-4280 hsa-miR-4482-3p hsa-miR-432-5p hsa-miR-363-3p hsa-miR-4297 hsa-miR-3190-5p hsa-miR-4421 hsa-miR-640 hsa-miR-30d-5p hsa-miR-1226-3p hsa-miR-3681-5p hsa-miR-608 hsa-miR-485-5p hsa-miR-541-5p hsa-miR-4694-3p hsa-miR-3913-5p hsa-miR-186-5p hsa-miR-532-3p hsa-miR-6840-3p hsa-miR-2467-5p
hsa-miR-6811-3p hsa-let-7d-5p hsa-miR-548au-3p hsa-miR-5589-3p hsa-miR-4753-3p hsa-miR-489-3p hsa-miR-1287-3p hsa-miR-1256 hsa-miR-6893-3p hsa-miR-4447 hsa-miR-519c-3p hsa-miR-520d-5p hsa-miR-4424 hsa-miR-6791-5p hsa-miR-214-5p hsa-miR-7854-3p hsa-miR-93-3p hsa-miR-7110-5p hsa-miR-545-3p hsa-miR-150-5p hsa-miR-4747-5p hsa-miR-7150 hsa-miR-6741-3p hsa-miR-1304-3p hsa-miR-888-5p
hsa-miR-562 hsa-miR-15b-5p hsa-miR-6892-3p hsa-miR-5011-3p hsa-miR-668-3p hsa-miR-30b-5p hsa-miR-3689a-3p hsa-miR-4533 hsa-miR-3688-3p hsa-miR-3202 hsa-miR-657 hsa-miR-655-3p hsa-miR-6774-5p hsa-miR-324-3p hsa-miR-30b-3p hsa-miR-502-5p hsa-miR-4456 hsa-miR-4793-5p hsa-miR-6078 hsa-miR-5187-3p hsa-miR-1275 hsa-miR-642a-5p hsa-miR-548n hsa-miR-372-3p hsa-miR-708-5p
hsa-miR-6740-5p hsa-miR-3127-3p hsa-miR-3622b-3p hsa-miR-3689c hsa-miR-374a-5p hsa-miR-216a-5p hsa-miR-646 hsa-miR-6088 hsa-miR-181d-5p hsa-miR-548ax hsa-miR-30c-5p hsa-miR-4458 hsa-miR-130b-3p hsa-miR-1262 hsa-miR-8060 hsa-miR-526b-3p hsa-miR-590-3p hsa-miR-138-5p hsa-miR-376a-3p hsa-miR-6892-5p hsa-miR-4438 hsa-miR-25-5p hsa-miR-143-3p hsa-miR-544b hsa-miR-6880-5p
hsa-miR-6884-5p hsa-miR-8084 hsa-miR-5088-3p hsa-miR-517b-3p hsa-miR-1913 hsa-miR-4478 hsa-miR-877-3p hsa-miR-2682-5p hsa-miR-19b-2-5p hsa-miR-424-5p hsa-miR-3622a-3p hsa-miR-376b-3p hsa-miR-20b-5p hsa-miR-520f-3p hsa-miR-195-5p hsa-miR-3134 hsa-miR-4643 hsa-miR-6791-3p hsa-miR-10a-5p hsa-miR-6736-5p hsa-miR-597-5p hsa-let-7a-2-3p hsa-miR-3671 hsa-miR-655-5p hsa-miR-376a-2-5p
hsa-miR-23c hsa-miR-6165 hsa-miR-3065-5p hsa-miR-3163 hsa-let-7e-5p hsa-miR-603 hsa-miR-4711-5p hsa-miR-5583-3p hsa-miR-4476 hsa-miR-593-3p hsa-miR-885-5p hsa-miR-6514-3p hsa-miR-7151-3p hsa-miR-1290 hsa-miR-34b-5p hsa-miR-4776-3p hsa-miR-3606-3p hsa-miR-539-3p hsa-let-7b-3p hsa-miR-130a-3p hsa-miR-5590-3p hsa-miR-873-5p hsa-miR-4649-3p hsa-miR-7-5p hsa-miR-125b-2-3p
hsa-miR-877-5p hsa-let-7a-5p hsa-miR-4503 hsa-miR-548f-5p hsa-miR-625-3p hsa-miR-153-3p hsa-miR-587 hsa-miR-4773 hsa-miR-3180-5p hsa-miR-1827 hsa-miR-4656 hsa-miR-3689b-3p hsa-miR-4531 hsa-miR-500b-5p hsa-miR-6871-3p hsa-miR-92a-3p hsa-miR-421 hsa-miR-4642 hsa-miR-23b-5p hsa-miR-1272 hsa-miR-124-3p hsa-miR-101-3p hsa-miR-454-3p hsa-miR-1307-3p hsa-miR-4517
hsa-miR-943 hsa-miR-6776-5p hsa-miR-6887-5p hsa-miR-5581-5p hsa-miR-1260a hsa-miR-320a-3p hsa-miR-374b-3p hsa-miR-6890-3p hsa-miR-302e hsa-miR-335-5p hsa-miR-16-2-3p hsa-miR-302c-3p hsa-miR-7703 hsa-miR-4727-5p hsa-miR-200c-3p hsa-miR-28-5p hsa-miR-129-5p hsa-miR-6813-3p hsa-miR-4695-3p hsa-miR-6736-3p hsa-miR-4433a-3p hsa-miR-4475 hsa-miR-107 hsa-miR-4666b hsa-let-7g-5p
hsa-miR-661 hsa-miR-27a-5p hsa-miR-4772-3p hsa-miR-3927-3p hsa-miR-192-3p hsa-miR-125b-5p hsa-miR-6073 hsa-miR-3686 hsa-miR-6754-3p hsa-miR-6499-3p hsa-miR-4786-5p hsa-miR-4769-3p hsa-miR-1976 hsa-miR-5192 hsa-miR-3119 hsa-miR-330-3p hsa-miR-128-3p hsa-miR-511-3p hsa-miR-5011-5p hsa-miR-375-3p hsa-miR-1180-3p hsa-miR-4766-5p hsa-miR-3165 hsa-miR-100-5p hsa-miR-6790-3p
hsa-miR-6086 hsa-miR-200a-3p hsa-miR-567 hsa-miR-3612 hsa-miR-155-5p hsa-miR-4311 hsa-miR-98-5p hsa-miR-6506-5p hsa-miR-7977 hsa-miR-520h hsa-miR-4303 hsa-miR-193b-3p hsa-miR-412-3p hsa-miR-218-5p hsa-miR-202-5p hsa-miR-940 hsa-let-7i-3p hsa-miR-92a-2-5p hsa-miR-520a-5p hsa-miR-7153-5p hsa-miR-520e-3p hsa-miR-6752-5p hsa-miR-221-3p hsa-miR-6741-5p hsa-miR-494-3p
hsa-miR-455-3p hsa-miR-4665-5p hsa-miR-3118 hsa-miR-362-5p hsa-miR-7160-5p hsa-miR-148a-3p hsa-miR-4659b-3p hsa-miR-3662 hsa-miR-4735-5p hsa-miR-328-3p hsa-miR-4473 hsa-miR-3920 hsa-miR-513c-3p hsa-miR-1260b hsa-miR-4536-3p hsa-miR-223-5p hsa-miR-891a-5p hsa-let-7b-5p hsa-miR-328-5p hsa-miR-582-5p hsa-miR-382-5p hsa-miR-635 hsa-miR-1-3p hsa-miR-548aw hsa-miR-4310
hsa-miR-5196-5p hsa-miR-6077 hsa-miR-1246 hsa-miR-8063 hsa-miR-149-5p hsa-miR-6808-5p hsa-miR-606 hsa-miR-20a-5p hsa-miR-767-5p hsa-miR-5585-5p hsa-miR-6735-3p hsa-miR-15a-5p hsa-miR-466 hsa-miR-5001-3p hsa-miR-30a-5p hsa-miR-483-3p hsa-miR-589-5p hsa-miR-195-3p hsa-miR-382-3p hsa-miR-192-5p hsa-miR-6780a-5p hsa-miR-4524a-5p hsa-miR-6511a-3p hsa-miR-23b-3p hsa-miR-582-3p
hsa-miR-6807-5p hsa-miR-4704-3p hsa-miR-4434 hsa-miR-561-3p hsa-miR-3149 hsa-miR-6851-5p hsa-miR-4712-3p hsa-miR-6878-5p hsa-miR-3682-5p hsa-miR-520g-3p hsa-miR-451b hsa-miR-301b-3p hsa-miR-5189-3p hsa-miR-1286 hsa-miR-3680-3p hsa-miR-337-3p hsa-miR-199a-5p hsa-miR-627-5p hsa-miR-1247-3p hsa-miR-4671-3p hsa-miR-5584-5p hsa-miR-106a-5p hsa-miR-4327 hsa-miR-3919 hsa-miR-1910-5p
hsa-miR-6799-5p hsa-miR-619-5p hsa-miR-6837-3p hsa-miR-8077 hsa-miR-182-5p hsa-miR-302d-3p hsa-miR-616-3p hsa-miR-508-5p hsa-miR-4710 hsa-miR-96-5p hsa-miR-26a-1-3p hsa-miR-3681-3p hsa-miR-423-5p hsa-miR-1301-3p hsa-miR-301b-5p hsa-miR-6842-5p hsa-miR-6512-3p hsa-miR-4282 hsa-miR-1909-5p hsa-miR-3617-3p hsa-miR-876-5p hsa-miR-6833-3p hsa-miR-6832-3p hsa-miR-340-5p hsa-miR-924
hsa-miR-4700-5p hsa-miR-6746-5p hsa-miR-5003-3p hsa-miR-3658 hsa-miR-181a-5p hsa-miR-26a-2-3p hsa-miR-7109-5p hsa-miR-5089-5p hsa-miR-297 hsa-miR-1199-5p hsa-miR-6785-5p hsa-miR-183-5p hsa-miR-7106-5p hsa-miR-548p hsa-miR-4701-3p hsa-miR-580-3p hsa-miR-30e-5p hsa-miR-4725-3p hsa-miR-517c-3p hsa-miR-103a-3p hsa-miR-6797-3p hsa-miR-137-3p hsa-miR-3064-3p hsa-miR-505-3p hsa-miR-339-5p
hsa-miR-1305 hsa-miR-6766-5p hsa-miR-1224-3p hsa-miR-5580-5p hsa-miR-7856-5p hsa-miR-8485 hsa-miR-4524b-5p hsa-miR-558 hsa-miR-149-3p hsa-miR-6751-5p hsa-miR-6756-3p hsa-miR-4291 hsa-miR-6779-5p hsa-miR-766-3p hsa-miR-650 hsa-miR-664a-5p hsa-miR-4502 hsa-miR-200b-3p hsa-miR-545-5p hsa-miR-625-5p hsa-miR-454-5p hsa-miR-6815-3p hsa-miR-3926 hsa-miR-6864-3p hsa-miR-575
hsa-miR-517a-3p hsa-miR-513a-5p hsa-miR-342-5p hsa-miR-6818-3p hsa-miR-210-5p hsa-miR-513a-3p hsa-miR-6742-3p hsa-miR-624-3p hsa-miR-130a-5p hsa-miR-21-5p hsa-miR-3164 hsa-miR-6821-3p hsa-miR-3167 hsa-miR-6716-5p hsa-miR-6720-5p hsa-miR-3613-3p hsa-miR-524-5p hsa-miR-4766-3p hsa-miR-6849-3p hsa-miR-338-5p hsa-miR-27b-3p hsa-miR-512-3p hsa-miR-4795-3p hsa-miR-744-3p hsa-miR-5589-5p
hsa-miR-30c-2-3p hsa-miR-3665 hsa-miR-2276-5p hsa-miR-548ah-5p hsa-miR-548g-5p hsa-let-7c-3p hsa-miR-33a-3p hsa-miR-6867-5p hsa-miR-5000-5p hsa-miR-219b-3p hsa-miR-1283 hsa-miR-27a-3p hsa-miR-939-3p hsa-miR-429 hsa-miR-4670-3p hsa-miR-6795-5p hsa-miR-1236-3p hsa-miR-142-3p hsa-miR-769-5p hsa-let-7f-5p hsa-miR-450a-1-3p hsa-miR-30c-1-3p hsa-miR-4697-3p hsa-miR-6738-3p hsa-miR-6883-5p
hsa-miR-7112-3p hsa-let-7f-2-3p hsa-miR-1228-3p hsa-miR-7855-5p hsa-miR-4457 hsa-miR-504-5p hsa-miR-493-5p hsa-miR-6783-3p hsa-miR-224-5p hsa-miR-302c-5p hsa-miR-374c-5p hsa-miR-4499 hsa-miR-3160-3p hsa-miR-6829-3p hsa-miR-6787-3p hsa-miR-4770 hsa-miR-3148 hsa-miR-6836-3p hsa-miR-1273h-5p hsa-miR-5683 hsa-miR-144-3p hsa-let-7g-3p hsa-miR-409-3p hsa-miR-6820-3p hsa-miR-4501
hsa-miR-3175 hsa-miR-4797-5p hsa-miR-127-5p hsa-miR-3188 hsa-miR-4676-5p hsa-miR-2053 hsa-miR-122-5p hsa-miR-519d-3p hsa-miR-5703 hsa-miR-4469 hsa-miR-873-3p hsa-miR-8068 hsa-miR-6852-5p hsa-miR-302b-5p hsa-miR-6770-5p hsa-miR-4762-3p hsa-miR-580-5p hsa-miR-6778-3p hsa-miR-2110 hsa-miR-29a-3p hsa-miR-93-5p hsa-miR-4768-5p hsa-miR-887-5p hsa-miR-4684-5p hsa-miR-548av-3p
hsa-miR-1205 hsa-miR-4472 hsa-miR-4668-5p hsa-miR-215-3p hsa-miR-101-5p hsa-miR-4500 hsa-miR-127-3p hsa-miR-3192-3p hsa-miR-4668-3p hsa-miR-3611 hsa-miR-181b-5p hsa-miR-298 hsa-miR-6828-5p hsa-miR-3139 hsa-miR-605-5p hsa-miR-4433b-3p hsa-miR-4264 hsa-miR-222-3p hsa-miR-6792-5p hsa-miR-6765-3p hsa-miR-9500 hsa-miR-4749-3p hsa-miR-548an hsa-miR-6511b-3p hsa-miR-4731-5p
hsa-miR-3123 hsa-miR-4720-3p hsa-miR-2116-3p hsa-miR-216a-3p hsa-miR-196a-5p hsa-miR-5196-3p hsa-miR-95-5p hsa-miR-519a-3p hsa-miR-4292 hsa-miR-133a-3p hsa-miR-4789-3p hsa-miR-1237-3p hsa-miR-19a-3p hsa-miR-497-5p hsa-miR-6756-5p hsa-miR-7853-5p hsa-miR-4793-3p hsa-miR-4443 hsa-miR-4775 hsa-miR-4318 hsa-miR-141-3p hsa-miR-185-3p hsa-miR-5688 hsa-miR-6817-5p hsa-miR-4763-5p
hsa-miR-4728-5p hsa-miR-4666a-5p hsa-miR-1252-5p hsa-miR-26b-5p hsa-miR-148b-3p hsa-miR-449c-5p hsa-miR-3929 hsa-miR-24-3p hsa-miR-4480 hsa-miR-520a-3p hsa-miR-92b-3p hsa-miR-1468-3p hsa-miR-5010-3p hsa-miR-301a-3p hsa-miR-191-5p hsa-miR-4667-5p hsa-miR-1250-3p hsa-miR-1343-5p hsa-miR-495-3p hsa-miR-3150a-3p hsa-miR-410-3p hsa-miR-8071 hsa-miR-26a-5p hsa-miR-197-3p hsa-miR-16-5p
hsa-miR-552-5p hsa-miR-32-5p hsa-miR-151a-3p hsa-miR-4273 hsa-miR-891b hsa-miR-212-3p hsa-miR-373-3p hsa-miR-186-3p hsa-miR-302d-5p hsa-miR-4271 hsa-miR-6513-5p hsa-miR-302f hsa-miR-2392 hsa-miR-206 hsa-miR-8083 hsa-miR-3921 hsa-miR-34a-5p hsa-miR-4428 hsa-miR-648 hsa-miR-106b-5p hsa-let-7c-5p hsa-miR-4729 hsa-miR-7157-5p hsa-miR-548as-3p hsa-miR-6893-5p
hsa-miR-548at-5p hsa-miR-6739-5p hsa-miR-4713-5p hsa-miR-4295 hsa-miR-190a-3p hsa-miR-4659a-3p hsa-miR-4724-5p hsa-miR-6516-5p hsa-miR-7515
